Propafenone
Homo sapiens, Enrichr library MAGMA Drugs and Diseases

Set type: genes mapped to variants associated with a trait
Resource: https://github.com/nybell/drugsets/tree/main/DATA/GENESETS

Genes (11):
- CYP2D6 (cytochrome P450 family 2 subfamily D member 6 (gene/pseudogene))
- ABCB1 (ATP binding cassette subfamily B member 1)
- KCNH2 (potassium voltage-gated channel subfamily H member 2)
- COP1 (COP1 E3 ubiquitin ligase)
- SCN5A (sodium voltage-gated channel alpha subunit 5)
- CYP3A4 (cytochrome P450 family 3 subfamily A member 4)
- DRD1 (dopamine receptor D1)
- ADRB2 (adrenoceptor beta 2)
- ADRB1 (adrenoceptor beta 1)
- MTOR (mechanistic target of rapamycin kinase)
- KCNA5 (potassium voltage-gated channel subfamily A member 5)
